Organism: Homo sapiens
Source: Enrichr library DisGeNET
Set type: genes associated with a disease
Resource: https://www.disgenet.org

Genes (436):
ATP6AP2 MMP9 KLRK1 NOS1 HPT RBM39 IL2RA SHC1 MIR149 ACTN4 NPY ISG20 LCN2 EPOR NPHP3 VEGFA XDH CRP KNG1 UTS2 MCAM TGFB2 CPT2 FCGR3B CNDP1
AGTR2 POMC PLA2G2A MTOR CCR1 SREBF1 TRPC6 ALB CYP3A5 ZFP36 CD40LG KL MLXIPL DIANPH TRPV2 FGF13 FGF2 MIR29A SLC4A1 SLC46A1 ABCC3 IL17RA ST8SIA4 CFHR5 CHPT1
HNF4A TNF POSTN CHGA ODC1 COL1A1 AFF3 IL17A FGF23 PTHLH SPP1 EPO HGF ACAT1 MCTP2 B3GAT1 PRTN3 PLAU APOL1 CD151 PRSS54 EGF ZNF410 SOX2 AGXT
PRDX5 CFH MMP2 PTH CUBN NPHS2 SKOR1 FTO PCSK2 GLA APOL3 ADRA1A PTGS1 SLC22A2 DGAT2 ACACA REN EDN1 MFN1 CCL14 NQO1 TNFRSF11B SFI1 CASR TFPI
KIDINS220 PTGES INF2 MYH14 GUCA2B LHCGR FOXP3 HMOX1 KLK4 HMGCR SREBF2 SLC34A1 GALNT3 PON1 IL1B LPA ABCG8 TLR4 MET NGF VHL COL4A4 TRPV1 NFE2L2 C1QL1
AGT ALOX5 GSTM1 SOD2 OGG1 PPARA TIMP2 HILPDA CYP2C19 LDLR IFNG ENPP1 CD68 APOE AGER SCGB1A1 CAT CYP24A1 RBM45 CCL15 KCNJ1 PTX3 GGT1 RTN1 TNNI3
TLR9 PAPPA BGLAP ADRA1B RAC1 INSR TERT PLCL1 SERPINE1 TP53 MGP RREB1 EFNB2 SDCCAG8 IL1RN COL4A3 HNP1 BMP7 ATP5PF ACE OLR1 HLA-DRB1 AHSG MEIS1 MTRF1
SMN2 ANXA5 PDXP SH3BP4 F2 ADD1 C3 CYP2D6 HIF1A FGB STAT6 FCGR3A NPHS1 DRD1 WG SOAT2 ADRA1D ARG2 CCL2 CD163 ABCG1 SLC9A3 MEN1 STAT4 HSD11B1
PAX2 MIR499A INVS PLB1 SERPINA1 ADIPOQ APOL4 MIR21 SLC3A1 MPO AGTR1 ETF1 SLC17A5 LRSAM1 CYP2B6 UCP2 SHH GFRA3 MYH9 FRMD3 TIMP1 CYP3A4 KDR MBL2 ZBTB7C
HBEGF VDR WNT4 LIPC CXCR4 SLC19A2 LINC00963 KLK1 NOS3 IL20 WT1 GSTT1 CFHR1 MMP24 TLR3 COL4A5 HNF1B CCR2 ADAMTS13 WT3 SLC9A5 SEMA6D CTSS CD40 FOXD3
SLC9A6 MTHFR CFHR3 IGHA1 RET KLK3 CXCL8 HSD11B2 TLR2 CD46 MSC RNLS CSF2 CCL5 MIR196A2 NCF1 FOLH1 CCN2 SGK1 BTBD9 LTB CYBA SLC19A3 GPX1 PTGER4
HAVCR1 FASN UMOD PRKCB MIR146A KEAP1 CLU MIRLET7C SCEL SIK1 KNSTRN IGF1 CBLIF GORASP1 PRKD1 CHP1 BDKRB1 KIR3DL1 CXCR2 OPA1 IL25 LPIN1 VCAM1 FN1 MPV17
ADRB2 PKD2 MSR1 GNB3 APOA1 DDC PLP1 ESR1 CST3 SLC19A1 PLCE1 SETD1A WNK1 GTPBP4 ABCB1 CPT1A LEP GH1 IL10 CBR1 WIPF1 SPESP1 PTPRVP CD2AP TBC1D9
ADIPOR1 GHRL CD19 SLC12A3 MIR214 PTGS2 CX3CR1 ELMO1 ILK SARNP TPD52 MUC1 SMN1 PTER SCARB1 BMS1 HBHR IL2 CHDH SLC24A5 DNASE1 DNM1L FIS1 DGAT1 NXPH1
ADIPOR2 LRP2 LUM NOX4 LMNA IL1A KLKB1 YWHAZ RHOV NPPB HAMP IRS1 OR10A4 MIRLET7B RGMA ZMIZ1 ICAM1 CYBB KLRC4-KLRK1 LPL HLA-A PLA2G10 F7 CAV1 VWF
ADA MYO1E TCN2 BDKRB2 CCR5 RAPGEF5 NR3C1 SYT1 NPHP1 BCL2 LCAT ID2 PGF ABCA1 MIF MICA HNRNPD BECN1 F3 CRH FCAR TGFB1 SOD1 CYP1A1 CAPG
PPARG S100A9 RETN LIMK2 IGAN1 FABP1 PLA2G1B NFKB1 ABCC2 IL6 PVT1 HP SELE PKD1 ENTPD1 IL4 SLC9A1 HLA-B MTR NOS2 GSTP1 RELA GLB1 APOB MUTYH
ADM BNIP3 CLDN19 S100A4 C6 BMP4 GSTK1 NAT2 SLC9C1 GCKR SLCO6A1

Gene set: Kidney Failure, Chronic
